aspartyl-tRNA aminoacylation
Escherichia coli K-12, Gene Ontology annotations

The process of coupling aspartate to aspartyl-tRNA, catalyzed by aspartyl-tRNA synthetase. The aspartyl-tRNA synthetase is a class-II synthetase. The activated amino acid is transferred to the 3'-OH group of an aspartic acid accetping tRNA.

Identifier: GO:0006422
Parent terms: is a tRNA aminoacylation for protein translation
Aspect: biological process
Evidence codes: IBA biological aspect of ancestor; IDA direct assay; IEA electronic annotation

Genes annotated directly (1):
- aspS (aspartate--tRNA ligase): acts upstream of or within, IDA PMID:9171418 | involved in, IBA; IEA
